Compound: LITHIUM CARBONATE
Species: Homo sapiens
Database: DSigDB
Evidence: approved drug, PubChem bioassay activity

Targets (3):
- GSK3A (glycogen synthase kinase 3 alpha)
- GSK3B (glycogen synthase kinase 3 beta)
- IMPA1 (inositol monophosphatase 1)
